Factor: ZBTB17 (zinc finger and BTB domain containing 17)
Species: Homo sapiens
Database: ChIP-Atlas target genes
Method: ChIP-seq peaks within 1 kb of the transcription start site, averaged over public experiments; at most 1,000 genes are listed

Genes ranked by mean peak score (1000):
SNRPB2, RBSN, FAN1, TMEM167B, MRPS15, PSMD3, CCDC59, ZNHIT3, KDM8, CSTF1, AURKA, VPS72, YARS1, S100PBP, LACTB, DPH1, SURF6, EIF2B3, COX19, INO80, TAF3, AMBRA1, PIKFYVE, LSM5, PTCD1,
CPSF4, HEATR5A, PALB2, DCTN5, PSMA1, EXOC2, SCP2, RPL22, BRD3OS, MRPS23, RSRC1, CCT8, GINS3, PET117, KAT14, MLST8, SNX18, RASAL2, U2SURP, RIF1, COPS4, TBC1D14, DYNC2I1, RWDD1, TSR2,
COX16, RPS15A, PUS10, PEX13, NDUFA5, DCTN6, TEX2, LRP12, HEXD, RAF1, FKBPL, RAD54L, TPK1, KLHDC10, PCNX3, HDGF, VPS13D, VAMP4, URB2, TAF5L, IKZF4, CPPED1, WIZ, PEX16, HIPK1,
C2CD5, BROX, AIDA, DCLRE1B, AP4B1, SOS1, KRAS, POC1B-GALNT4, VPS28, PEX14, GNE, DCP1B, TTC21A, GORASP1, CCDC12, PLA2G15, POMT1, FBXW5, C8G, GPHN, C10orf143, MAP3K11, PRDM4, SKIC3, ARSK,
WDR13, ABCB10, TAOK3, PSMG4, MORC2, ZMIZ2, WDR12, CARF, PSD, PGD, FBXO7, CYP20A1, NACC1, TMBIM4, WDR45B, HIPK2, TBXAS1, TFDP2, PDCD5, IKZF2, MMADHC, HFM1, RANBP9, RBM48, PEX1,
MTFR2, GBE1, ST7, DCAF5, TSHZ1, RNF8, PARP1, REV3L, TTC36, TMEM25, GLRX3, CUTA, FBXL15, SPAST, CEP70, DYNC2H1, GBA1, DYNLRB1, DIP2A, WDR47, RSF1, AAMDC, GALNT4, UBAP2L, LTAP1,
DDR2, NRIP1, AGA, NFE2L2, PRRT3, NTAQ1, HACE1, TMTC3, CEP290, PPM1B, STAT2, ANXA11, KCNJ15, COG2, DPY30, LOC100287896, LIPT2, SERPINB8, CNOT1, KMT2A, ZNF3, IMP4, VMA22, PAFAH2, LAMC2,
TRAM1L1, TSHZ2, IRX5, SYBU, RUFY3, MTF2, MRPL39, EMC9, RORC, TM9SF4, MRPL24, ZNF414, TMBIM6, KDM2A, DLG2, DMBX1, WBP2, ZNF284, SNX12, MFAP3, FAM114A2, POFUT3, SKIC2, NELFE, TARS3,
CEACAM19, OTUD7B, EIF5A, TMEM87B, HAUS6, MRM1, ZNF595, PHTF1, DNAJB12, CLDND1, DYNC2I2, GNAL, MITF, FOXO3B, ATAD2, SNX16, FBL, HNRNPD, ZNF76, FAM177A1, RPS26, NDUFB6, TBCE, ZNF286A, AP1M1,
B3GALNT2, TAF11, SAMD4B, YTHDF2, BSDC1, UROD, HECTD3, PAXBP1, MRPL2, KLC4, SBK1, RALBP1, CAPN2, PCYT1A, NME1-NME2, NME1, NOTCH2NLA, NOTCH2NLC, FKBP5, ZDHHC15, ZNF566, ATP5MC2, SLC10A7, FBXO46, SARAF,
DNAJC18, DARS2, CENPL, ADRA1A, CHRNB1, BRIX1, MTRNR2L8, FAIM, HSPE1-MOB4, HSPE1, HSPD1, FUS, LRP6, KMT2D, ZNF593, ERCC2, AFG2A, NUDT6, WDR74, MCOLN1, ELAPOR2, RABGAP1L, NOTCH2NLB, CBLL1, FOXJ3,
CASC3, CALM2, KANSL3, TP53RK, MEMO1, DPP8, CCDC174, CCDC77, RHOBTB2, ZNF143, DPYSL2, CCNI, LIN54, TXLNG, LRRC8A, KYAT1, ATAD3A, VPS35L, ATAD5, ACTR1A, RAB39B, ZZEF1, CYB5D2, ZNF223, POU3F2,
ZNF226, EXO1, DSTYK, TMEM198, CHPF, TCERG1, UBB, INTS4, RLF, WDPCP, MDH1, LARS1, KCTD9, CDCA2, SLC35B3, AP1G1, NOTCH2, NEK2, GABPB2, PSMD9, HPD, RNF227, TMEM106B, AHCY, ANP32B,
MYO1E, VPS29, RAD9B, RAB33B, BTRC, NLRP1, DDX41, CSRNP2, PDE3A, TBX3, DR1, PSMC2, ERAL1, POLR2J3, INO80C, SETD1B, CCDC6, SUFU, NDUFS2, ZCCHC24, ITGB3BP, EFCAB7, ZBED5, PTGR3, SLC36A1,
OGT, FDPS, STAT6, ENDOG, ZNF234, UBXN7, RNASEL, ANO6, GTF2H4, PRADC1, CCT7, ZNF518A, RAB3C, ZNF391, ZNF335, CTCF, CRNKL1, CFAP61, SMARCD2, SACK1A, PRKG1, ZNF585B, BPGM, ANKS1A, SLC35E2B,
C8orf76, ZNF747, LTA4H, CHFR, NSD3, HSD17B4, IL1RAP, SKP2, LMBRD2, GFI1B, PREPL, CAMKMT, PHB2, THRAP3, HEXIM1, DNAJC16, TNFRSF8, YWHAZ, FBXL19, E2F6, SEZ6, PITPNM1, ZNF565, ZNF146, ZNF227,
ST7L, CAPZA1, LTBP1, CUEDC2, MTRNR2L2, SNRNP70, SLC4A2, RP1L1, PSME3, RGL2, ERBB3, ARID5B, TMEM191B, PIAS2, KATNAL2, PPOX, IQCH, AAGAB, KEAP1, ADAR, ZFP36L1, OCIAD1, ZCCHC9, PDGFRL, SOD2,
TTLL7, RPGRIP1L, FTO, ZNF224, CCDC184, TSC1, PPP2CA, DDX23, PPP6R1, OSBPL7, ZNF117, C17orf75, AFG2B, GATM, KDM3A, SPATA7, ZNF225, SLX4IP, ATP23, ZFP37, CLTC, ZNF233, ZNF609, MAD1L1, SAMTOR,
RBPJ, HSP90AB1, PRKAR1A, RPS13, CDK5, KPTN, ABCC5, LZTR1, TMEM160, ZNF155, SBNO1, HDAC8, USP16, WDR25, WARS1, C2orf42, PPP1CA, KMT2B, LGR5, SEC31A, URB1, ORC2, DDX59, MATR3, RTF2,
RPL22L1, RBM45, KDSR, PSTK, RGMB, DNAJB4, TRAPPC9, CCNB1, H4C8, LARP1, NGF, EVA1A, CITED2, STIM1, FANCG, PEAK1, HMG20A, JMJD1C, PSMB2, CTNNB1, ABHD16A, CFAP206, TMEM191C, PAGR1, TBL1X,
CITED1, DOCK7, NAV2, RAD51AP2, PXT1, KCTD20, DSE, KMT5B, DCP1A, RIMOC1, ZNF850, SPRED1, ABRACL, MIS18A, RNF11, PCM1, HEXIM2, USPL1, HMGB1, NUP133, ATXN7L2, ZFP64, HBS1L, PMP22, FDFT1,
MZF1, RAB11A, TIAM1, KCND3, TNPO1, CNOT12, ZDHHC5, WTAP, PTPN4, NPL, ZNF181, DFFA, ALX1, SNRPB, MFAP3L, PA2G4, PEX3, ADAT2, TEX264, POLDIP3, MSL2, DEDD, CCNG2, RUBCN, FYTTD1,
PTCD2, MRPS27, ZFP14, SMIM13, PFKM, PHIP, ELOVL1, STX16, GREM2, INTS10, STXBP2, RRS1, SEPTIN2, HDLBP, SUSD5, CACNB3, SCNM1, LYSMD1, CBFA2T2, IFT38, KIF21A, CSE1L, USP37, CNOT9, EYA3,
SIRT4, FOXP4, ZNF740, CSAD, ATP1B3, GPR137, HNRNPA1L2, DAB1, CEP85L, KDM5A, FRAT1, ABT1, ST6GALNAC2, STARD4, PPP1R9B, PALLD, BIRC6, AHCYL2, TRPC4AP, ZNF383, LURAP1L, BCORL1, PCNX4, SART1, MRPL45,
DDX60, TCF3, EPHA3, ASCL5, ZNF652, LYPD5, FMC1-LUC7L2, ORMDL3, MICOS13, HSD11B1L, ZNF773, ZFHX3, NDUFS7, PLS1, CBR1, DERL1, REXO4, RGPD2, RGPD1, MST1, TRIP12, PPP3CB, FBXO36, MGST3, HSP90AA1,
SV2B, CDKL3, ZNF263, TMEM38A, SMIM7, TSGA10, RWDD2B, C2orf15, PTGFRN, ABCF2, SEC22C, RAD54L2, PDCL3, CLASP2, WBP4, OPLAH, ELF1, ADRB1, MPPED1, MBNL2, ETS2, NCDN, KIAA0319L, HIGD2B, BBS4,
STK16, GLB1L, G6PC3, MARK3, NKIRAS1, NDUFS3, KBTBD4, HNRNPH1, ZNF790, ZNF571, ZNF540, UBE2Z, CSNK1A1, SDCCAG8, CEP170, XPO6, SRSF7, S100A14, LDAH, INTS9, HMBOX1, PHF12, MEF2A, RPL15, HEATR1,
UBC, CALM1, NOP16, HIGD2A, NR3C1, FAT4, RBBP9, DNAJC25-GNG10, DNAJC25, ADSL, CDC25A, SPNS1, HDAC5, PANX1, CAB39, AP3S2, ZNF230, CNIH4, KLHL27, TOB2, MAP4, TOP3A, SMCR8, SETD4, TFAM,
ZNF527, RNF40, CFAP119, ZMIZ1, ATP2A3, ANAPC10, ABCE1, AP2S1, SCYL3, CSTF2T, CAP2, RPL27, NUF2, SAMD8, MVB12A, HARS2, HARS1, RPS6KB2, APTX, VCPIP1, SLC35A3, SETDB1, RPA2, CSK, C8orf44-SGK3,
THAP9, ISCA1, CEP120, NIM1K, NUP58, FEM1B, ALS2, ZNF613, TAF10, PIGBOS1, PIGB, ID2, NDRG1, KAT7, EIF2D, NKTR, GLIPR1L1, NMRAL1, HMOX2, RBMXL1, KYAT3, KLHL18, KIF9, GSPT1, UQCRH,
STX6, LRRC41, CLCC1, CIC, SLC35D1, HECTD4, RBBP5, CH25H, NUP214, NLGN1, PNP, FBXW11, RIOK1, CAGE1, ABHD6, FABP3, SNAPC3, COX18, ATP6V1C1, STX18, CCDC69, ZNF582, GPN3, FAM216A, REL,
SRGAP3, PPP1CC, FBXL14, ATR, NAA35, FAM220A, BAAT, CDC50A, CC2D2B, NUDC, GPATCH1, NEURL2, CTSA, PIK3R3, MAPK1IP1L, CILK1, ZNF444, BRMS1L, FNBP1, TRAPPC3, SNX17, EIF2B4, CUTC, COX15, BEND5,
TPR, TNK2, ODR4, FDX2, ATF7IP, MAGOHB, SLC35B4, ECH1, ZNF232, SRRM1, PPIL2, LUC7L2, ISOC2, ZNF585A, MMACHC, CCDC163, POLR2E, DYNC2LI1, PMF1-BGLAP, PMF1, NFYC, YTHDC2, LNPEP, SLTM, RPS19,
ZNF222, TIMM10B, ARFIP2, TMEM101, RRN3, CCDC88A, LRWD1, ALKBH4, CALD1, REX1BD, GOLGA3, MTR, BRWD1, NDUFAB1, TATDN3, NSL1, TXNL1, RPS27L, TMTC2, NICN1, WDFY1, ERAP1, CWC25, SACM1L, RSPH4A,
EHD3, CAPN14, ANP32E, ZNF687, JTB, DENND4A, LMBR1, ZNF829, ZNF568, CCDC134, NSG2, CYTH1, C1orf53, TYW3, TNFAIP1, IFT20, CRYZ, PWP1, PKM, DDX3X, BDKRB2, UNC119B, RAB29, RNF145, NUP153,
FBXW10B, SHISAL2B, GOSR2, KPNB1, TFPT, PRPF31, GM2A, TRMT1, ORC4, MBD5, POLR3B, H4C15, H4C14, EDEM2, DYNLT2B, ACTR3, UCHL5, SREBF1, RO60, MCCC2, MRPL54, APBA3, CFAP20, DHX40, HNRNPH3,
SLC25A45, MEIS1, POMK, TSLIG1, VEZT, RBBP4, FGD6, ZMPSTE24, KIAA1191, SMAP2, PNPLA6, INTS5, VAT1L, NFIA, BCAR3, PPP4R3B, CREM, SLCO4C1, SSBP2, SLC39A1, RAB4B, CREB3L4, SDR39U1, SCAMP1, TIPIN,
SMO, GPAT3, APMAP, HOXB13, PABIR3, PABIR2, TBC1D22A, RBL1, TRIAP1, SUMF1, GNAI2, GABPA, ATP5PF, PPP1R3D, FAM217B, FXR1, CCDC124, WDR20, ZNF26, ZNF862, SPACA6, PSMD8, HACD2, TOMM40, TMEM63A,
RNF220, KCNH1, ATXN2L, TOR1AIP1, COQ8B, BAG6, PGBD4, EMC7, GTF2H2C_2, UBE2L3, HIBCH, SERTAD3, PSMB5, PSMC4, ZNF799, ZMYM3, LAMB2, UBR2, NFKBIA, TMEM59, RNF43, PRR19, PAFAH1B3, H4C1, CPEB4,
TTLL1, NR1H3, FAAP24, CEP89, APOOL, ACP2, PIGM, COX14, ZNF2, SSBP1, PSMA6, COQ5, TPGS1, ANGEL2, RAD51AP1, FERRY3, ASH1L, ZNF8, DNAJC14, CRTC2, SLC25A21, PTMA, C12orf43, ZNF260, GTPBP1
